Organism: Rattus norvegicus
Source: Gene Ontology annotations
Aspect: cellular component
Evidence codes: IEA electronic annotation

Genes annotated directly (1):
- Col28a1: part of, IEA

GO term: collagen type XXVIII trimer
A collagen homotrimer of alpha1(XXVIII) chains.
Identifier: GO:1990326
Parent terms: is a von-Willerbrand-factor-A-domain-rich collagen trimer; is a extracellular protein-containing complex; part of collagenous component of basement membrane
